# positive regulation of interferon-beta production

Organism: Rattus norvegicus
Source: Gene Ontology annotations
Aspect: biological process
Evidence codes: IEA electronic annotation; ISO sequence orthology; ISS sequence or structural similarity

Any process that activates or increases the frequency, rate, or extent of interferon-beta production.

Genes annotated directly (7):
- Irf1 (interferon regulatory factor 1): involved in, ISS; ISO
- Traf3ip3 (TRAF3 interacting protein 3): acts upstream of or within, ISO
- Mavs (mitochondrial antiviral signaling protein): acts upstream of or within, ISO | involved in, ISS; IEA; ISO
- Tradd (TNFRSF1A-associated via death domain): acts upstream of or within, ISO
- Tlr4 (toll-like receptor 4): acts upstream of or within, ISO | involved in, ISO
- Rnf135 (ring finger protein 135): involved in, ISS; ISO
- Ticam1 (TIR domain containing adaptor molecule 1): acts upstream of or within, ISO

Genes annotated directly: involved in, ISS; IEA; ISO (4):
- Sting1 (stimulator of interferon response cGAMP interactor 1)
- Hsp90aa1 (heat shock protein 90 alpha family class A member 1)
- Tomm70 (translocase of outer mitochondrial membrane 70)
- Polr3c (RNA polymerase III subunit C)

Genes annotated directly: involved in, ISO (23):
- Arrdc4 (arrestin domain containing 4)
- Ddx3x (DEAD-box helicase 3, X-linked)
- Hmgb1 (high mobility group box 1)
- Hmgb2 (high mobility group box 2)
- Hmgb2l1 (high mobility group box 2-like 1)
- Hmgb2l2 (high mobility group box 2 like 2)
- Ifnar1 (interferon alpha and beta receptor subunit 1)
- Irf7 (interferon regulatory factor 7)
- Oas1a (2'-5' oligoadenylate synthetase 1A)
- Oas2 (2'-5' oligoadenylate synthetase 2)
- Oas3 (2'-5'-oligoadenylate synthetase 3)
- Pbld1 (phenazine biosynthesis-like protein domain containing 1)
- Polr3a (RNA polymerase III subunit A)
- Polr3b (RNA polymerase III subunit B)
- Polr3g (RNA polymerase III subunit G)
- Ptpn11 (protein tyrosine phosphatase, non-receptor type 11)
- Ptpn22 (protein tyrosine phosphatase, non-receptor type 22)
- Rhot1 (ras homolog family member T1)
- Tlr2 (toll-like receptor 2)
- Tlr8 (toll-like receptor 8)
- Trim56 (tripartite motif containing 56)
- Zbtb20 (zinc finger and BTB domain containing 20)
- Zc3hav1 (zinc finger CCCH-type containing, antiviral 1)

Genes annotated directly: involved in, IEA; ISO (11):
- Polr3d (RNA polymerase III subunit D)
- Ifih1 (interferon induced with helicase C domain 1)
- Riok3 (RIO kinase 3)
- Dhx9 (DExH-box helicase 9)
- Irf5 (interferon regulatory factor 5)
- Tlr7 (toll-like receptor 7)
- Isg15 (ISG15 ubiquitin-like modifier)
- Tlr9 (toll-like receptor 9)
- Dhx35 (DEAH-box helicase 35)
- Tlr3 (toll-like receptor 3)
- Polr3f (RNA polymerase III subunit F)

Genes annotated directly: acts upstream of or within, ISO | involved in, IEA; ISO (4):
- Trim65 (tripartite motif-containing 65)
- Tbk1 (TANK-binding kinase 1)
- Irf3 (interferon regulatory factor 3)
- Rig1 (RNA sensor RIG-1)

Identifier: GO:0032728
Synonyms: positive regulation of IFN-beta production; up regulation of interferon-beta production; up-regulation of interferon-beta production; upregulation of interferon-beta production
Parent terms: is a positive regulation of type I interferon production; is a regulation of interferon-beta production
Regulates: positively regulates interferon-beta production
